Organism: Saccharomyces cerevisiae S288C
Source: Gene Ontology annotations
Aspect: biological process
Evidence codes: IBA biological aspect of ancestor; IEA electronic annotation; IGI genetic interaction; IMP mutant phenotype

Genes annotated directly (5):
- DMC1 (recombinase DMC1): involved in, IMP PMID:22955832; IMP PMID:9323140; IEA
- HOP2 (Hop2p): involved in, IBA
- MND1 (Mnd1p): involved in, IBA
- RAD51 (recombinase RAD51): involved in, IMP PMID:1581961
- RAD52 (recombinase RAD52): involved in, IGI with NDT80 PMID:18313389; IMP PMID:18313389

GO term: meiotic joint molecule formation
The conversion of the paired broken DNA and homologous duplex DNA into a four-stranded branched intermediate, known as a joint molecule, formed during meiotic recombination. These joint molecules contain Holliday junctions on either side of heteroduplex DNA.
Identifier: GO:0000709
Parent terms: is a meiotic cell cycle process; part of reciprocal meiotic recombination
